GO term: ATP-independent citrate lyase complex
Species: Pseudomonas aeruginosa PAO1
Database: Gene Ontology annotations
Description: Citrate lyase is a multienzyme complex with three constituents: the alpha subunit, citrate-ACP transferase; the beta subunit, citryl-ACP lyase; and the gamma subunit, an acyl-carrier protein which also carries the prosthetic group components. All three subunits are required for citrate lyase enzyme activity. This enzyme has only been found in bacteria.
Identifier: GO:0009346
Parent terms: is a intracellular protein-containing complex; is a catalytic complex
Aspect: cellular component
Evidence codes: IBA biological aspect of ancestor

Genes annotated directly (1):
- PA0883 (acyl-CoA lyase subunit beta): part of, IBA
